Organism: Homo sapiens
Source: miEAA, miRTarBase mature

microRNAs (5):
- hsa-miR-374b-3p
- hsa-miR-5682
- hsa-miR-585-5p
- hsa-miR-15a-5p
- hsa-miR-16-5p

microRNA set: CEP63
